tRNA expression increased
Caenorhabditis elegans, WormBase phenotype annotations

Animals exhibit elevated levels of transfer RNA compared to control.

Identifier: WBPhenotype:0002352
Parent terms: is a gene expression level high

Genes whose perturbation gives this phenotype (1):
- mafr-1 (Repressor of RNA polymerase III transcription MAF1): (RNAi) WBPaper00046188
